Pathway: Nuclear Envelope Breakdown
Species: Rattus norvegicus
Database: Reactome, Enrichment Map gene sets
Identifier: R-RNO-2980766.1
Note: members projected from human orthologs

Genes (48):
- Prkca (protein kinase C, alpha)
- Nup205 (nucleoporin 205)
- Ndc1 (NDC1 transmembrane nucleoporin)
- Prkcb (protein kinase C, beta)
- Nup88 (nucleoporin 88)
- Tpr (translocated promoter region, nuclear basket protein)
- Nup107 (nucleoporin 107)
- Nup35 (nucleoporin 35)
- Nup188 (nucleoporin 188)
- Nup214 (nucleoporin 214)
- Nup153 (nucleoporin 153)
- Cnep1r1 (CTD nuclear envelope phosphatase 1 regulatory subunit 1)
- Nup98 (nucleoporin 98 and 96 precursor)
- Nup160 (nucleoporin 160)
- Nup133 (nucleoporin 133)
- Nup85 (nucleoporin 85)
- Vrk2 (VRK serine/threonine kinase 2)
- Nup54 (nucleoporin 54)
- Nek9 (NIMA-related kinase 9)
- Ccnb2 (cyclin B2)
- Pom121 (POM121 transmembrane nucleoporin)
- Nup58 (nucleoporin 58)
- Nup37 (nucleoporin 37)
- Ctdnep1 (CTD nuclear envelope phosphatase 1)
- Banf1 (barrier to autointegration nuclear assembly factor 1)
- Lpin3 (lipin 3)
- Lmna (lamin A/C)
- Aaas (aladin WD repeat nucleoporin)
- Lpin2 (lipin 2)
- Nup155 (nucleoporin 155)
- Plk1 (polo-like kinase 1)
- Ccnb1 (cyclin B1)
- Nup93 (nucleoporin 93)
- Rbm39 (RNA binding motif protein 39)
- Nup50 (nucleoporin 50)
- Nup42 (nucleoporin 42)
- Nup62 (nucleoporin 62)
- Cdk1 (cyclin-dependent kinase 1)
- Nup43 (nucleoporin 43)
- Ccnb2-ps2 (cyclin B2, pseudogene 2)
- Emd (emerin)
- Lmnb1 (lamin B1)
- Lpin1 (lipin 1)
- Rae1 (ribonucleic acid export 1)
- Nup210 (nucleoporin 210)
- Vrk1 (VRK serine/threonine kinase 1)
- Sec13 (SEC13, nuclear pore and COPII component)
- Ranbp2 (RAN binding protein 2)
